Organism: Mus musculus
Source: Mouse Genome Informatics, Mammalian Phenotype annotations of single-gene genotypes

Genes whose perturbation gives this phenotype (1):
- Pax4 (paired box 4): Pax4<tm1Pgr>/Pax4<tm1Pgr> PMID:9021175; Pax4<tm1(cre/ERT2)Sosa>/Pax4<tm1(cre/ERT2)Sosa> PMID:18058910; Pax4<tm1Pgr>/Pax4<tm1Pgr> PMID:18058910

Phenotype: absent pancreatic delta cells
absence of the cells found in the pancreas that secrete somatostatin
Identifier: MP:0009182
Synonyms: absent D cells; absent somatostatin-secreting cells
Parent terms: is a decreased pancreatic delta cell number
